Organism: Homo sapiens
Source: miEAA, miRTarBase mature

microRNAs (96):
- hsa-miR-6785-5p
- hsa-miR-6887-3p
- hsa-miR-6878-5p
- hsa-miR-5193
- hsa-miR-6769a-3p
- hsa-miR-3135b
- hsa-miR-6513-5p
- hsa-miR-3122
- hsa-miR-6133
- hsa-miR-4683
- hsa-miR-6779-5p
- hsa-miR-4772-3p
- hsa-miR-6749-3p
- hsa-miR-149-3p
- hsa-miR-7114-5p
- hsa-miR-3913-5p
- hsa-miR-7108-5p
- hsa-miR-765
- hsa-miR-122-5p
- hsa-miR-6736-3p
- hsa-miR-6780a-5p
- hsa-miR-1253
- hsa-miR-4728-5p
- hsa-miR-3650
- hsa-miR-7846-3p
- hsa-miR-6856-3p
- hsa-miR-1304-3p
- hsa-miR-6760-5p
- hsa-miR-4749-3p
- hsa-miR-4793-3p
- hsa-miR-4430
- hsa-miR-3689a-3p
- hsa-miR-3136-3p
- hsa-miR-6499-3p
- hsa-miR-5703
- hsa-miR-4780
- hsa-miR-30b-3p
- hsa-miR-4695-3p
- hsa-miR-3652
- hsa-miR-6780b-3p
- hsa-miR-3689d
- hsa-miR-6747-3p
- hsa-miR-4667-3p
- hsa-miR-623
- hsa-miR-4287
- hsa-miR-3689c
- hsa-miR-30c-2-3p
- hsa-miR-186-5p
- hsa-miR-4685-3p
- hsa-miR-6727-3p
- hsa-miR-887-5p
- hsa-miR-6130
- hsa-miR-4722-3p
- hsa-miR-6883-5p
- hsa-miR-6787-3p
- hsa-miR-7106-3p
- hsa-miR-4510
- hsa-miR-532-3p
- hsa-miR-4252
- hsa-miR-1288-5p
- hsa-miR-143-5p
- hsa-miR-4434
- hsa-miR-663b
- hsa-miR-7112-5p
- hsa-miR-504-3p
- hsa-miR-155-3p
- hsa-miR-6715b-3p
- hsa-miR-6772-3p
- hsa-miR-7106-5p
- hsa-miR-7703
- hsa-miR-6127
- hsa-miR-4714-3p
- hsa-miR-4277
- hsa-miR-30c-1-3p
- hsa-miR-25-5p
- hsa-miR-1273h-5p
- hsa-miR-6129
- hsa-miR-660-3p
- hsa-miR-30b-5p
- hsa-miR-6799-5p
- hsa-miR-1249-5p
- hsa-miR-4516
- hsa-miR-3689b-3p
- hsa-miR-7155-3p
- hsa-miR-5698
- hsa-miR-6797-5p
- hsa-miR-450a-1-3p
- hsa-miR-4298
- hsa-miR-6788-5p
- hsa-miR-6890-3p
- hsa-miR-584-3p
- hsa-miR-658
- hsa-miR-30c-5p
- hsa-miR-335-5p
- hsa-miR-134-3p
- hsa-miR-4524b-3p

microRNA set: LRRC3C
